Organism: Rattus norvegicus
Source: Rat Genome Database disease ontology annotations
Evidence codes: IMP mutant phenotype; ISO sequence orthology; ISS sequence or structural similarity

Genes annotated directly (3):
- Otc (ornithine transcarbamylase): IMP PMID:7827141; ISO from OMIM; ISO from ClinVar PMID:10070627; 5 more
- Phka1 (phosphorylase kinase regulatory subunit alpha 1): ISO from ClinVar PMID:25741868
- Igfbp3 (insulin-like growth factor binding protein 3): treatment, ISO PMID:16703326

Disease: ornithine carbamoyltransferase deficiency
An urea cycle disorder that involves a mutated and ineffective form of the enzyme ornithine transcarbamylase.
Identifier: DOID:9271
Synonyms: deficiency disease, ornithine carbamoyltransferase; deficiency of citrulline phosphorylase; Ornithine Transcarbamylase Deficiencies; Ornithine Transcarbamylase Deficiency; Ornithine Transcarbamylase Deficiency Disease; ORNITHINE TRANSCARBAMYLASE DEFICIENCY, HYPERAMMONEMIA DUE TO
Parent terms: is a X-linked monogenic disease; is a Hyperammonemia; is a urea cycle disorder
